Organism: Caenorhabditis elegans
Source: WormEnrichr library GO Biological Process GeneRIF
Set type: genes linked to the term through PubMed papers that mention both

Genes (73):
act-1, lin-41, sid-3, dlc-1, ins-7, skn-1, emb-4, elt-3, csr-1, elli-1, met-2, imp-2, cep-1, fkb-6, sod-3, exc-7, sid-5, nid-1, wdr-23, vpr-1, mir-35, pash-1, let-7, pgp-12, cul-2,
hcp-4, eel-1, wapl-1, ubxn-3, bed-3, unc-52, npp-20, cdc-25.2, dnj-1, mbl-1, vps-34, ist-1, dpl-1, mut-16, tbc-2, skr-1, pals-22, sec-22, rab-5, let-418, alg-1, kin-10, alg-2, gsk-3, lem-3,
smn-1, hsf-1, drh-1, jmjd-1.2, top-2, unc-103, cdc-42, ain-1, dop-3, sid-1, apr-1, eri-1, brap-2, scc-3, morc-1, sta-1, hrde-1, daf-16, rsd-6, glod-4, ain-2, rde-4, capg-1

Set: posttranscriptional gene silencing by RNA (GO:0035194)
